GO term: positive regulation of type II interferon-mediated signaling pathway
Species: Rattus norvegicus
Database: Gene Ontology annotations
Description: Any process that increases the rate, frequency or extent of an interferon-gamma-mediated signaling pathway.
Identifier: GO:0060335
Synonyms: positive regulation of immune interferon-mediated signaling pathway; positive regulation of interferon-gamma-mediated signalling pathway
Parent terms: is a positive regulation of cytokine-mediated signaling pathway; is a positive regulation of response to type II interferon; is a regulation of type II interferon-mediated signaling pathway
Regulates: positively regulates type II interferon-mediated signaling pathway
Aspect: biological process
Evidence codes: IBA biological aspect of ancestor; IEA electronic annotation; ISO sequence orthology

Genes annotated directly (6):
- Txk (TXK tyrosine kinase): involved in, IEA; ISO
- Parp9 (poly (ADP-ribose) polymerase family, member 9): involved in, IBA; IEA; ISO
- Med1 (mediator complex subunit 1): acts upstream of or within, ISO
- Nlrc5 (NLR family, CARD domain containing 5): involved in, ISO
- Hpx (hemopexin): acts upstream of or within, ISO
- Irgm (immunity-related GTPase M): involved in, ISO
